autosomal recessive nonsyndromic deafness 31
Homo sapiens, Rat Genome Database disease ontology annotations

An autosomal recessive nonsyndromic deafness that is characterized by prelingual onset and has material basis in mutation in the WHRN gene on chromosome 9q32.

Identifier: DOID:0110490
Synonyms: autosomal recessive deafness 31; AUTOSOMAL RECESSIVE NONSYNDROMIC HEARING LOSS 31; DFNB31; Whirler, Mouse, Homolog Of; WHRN-RELATED DISORDERS
Parent terms: is a autosomal recessive nonsyndromic deafness
Evidence codes: EXP inferred from experiment; IAGP association of genotype and phenotype; ISS sequence or structural similarity

Genes annotated directly (1):
- WHRN (whirlin): EXP from CTD; IAGP from ClinVar; IAGP from OMIM; 9 more
